GO term: AF-1 domain binding
Species: Homo sapiens
Database: Gene Ontology annotations
Description: Binding to an AF-1 protein domain, a ligand-independent transactivation domain which is required for the full transcriptional activity of the receptor.
Identifier: GO:0050683
Parent terms: is a protein domain specific binding
Aspect: molecular function
Evidence codes: IPI physical interaction

Genes annotated directly (1):
- HEYL (hes related family bHLH transcription factor with YRPW motif like): enables, IPI with AR PMID:21454491
